Organism: Mus musculus
Source: miEAA, GO Annotations indirect mature

microRNAs (1):
mmu-miR-199a-5p

microRNA set: regulation of adhesion of symbiont to host epithelial cell (GO:1905226)
